# MP_DECREASED_EMBRYONIC_EPIBLAST_CELL_PROLIFERATION

Organism: Mus musculus
Source: MSigDB 2026.2.Mm, Mammalian Phenotype Ontology

reduction in the expansion rate of the embryonic epiblast cells by cell division

Members (9):
Bmpr1a, Borcs6, Dido1, Elof1, Foxd3, Gtf2i, Smad4, Tpt1, Wee1

Exact source: MP:0011192
